Decreased Cornea Epithelium Thickness MP:0020855
Mus musculus, Enrichr library MGI Mammalian Phenotype Level 4 2024

Set type: genes associated with a phenotype
Resource: http://www.informatics.jax.org/

Genes (9):
- Bnc1 (basonuclin zinc finger protein 1)
- Pxdn (peroxidasin)
- Foxe3 (forkhead box E3)
- Krt14 (keratin 14)
- Pax6 (paired box 6)
- Lgr4 (leucine-rich repeat-containing G protein-coupled receptor 4)
- Arsb (arylsulfatase B)
- Krt12 (keratin 12)
- Msx2 (msh homeobox 2)
